protein catabolic process in the vacuole
Candida albicans SC5314, Gene Ontology annotations

The chemical reactions and pathways resulting in the breakdown of a protein in the vacuole, usually by the action of vacuolar proteases.

Identifier: GO:0007039
Parent terms: is a protein catabolic process
Aspect: biological process
Evidence codes: IBA biological aspect of ancestor; ISS sequence or structural similarity

Genes annotated directly (5):
- CAALFM_C305450CA (uncharacterized protein): involved in, IBA
- LAP4 (Lap4p): acts upstream of or within, ISS PMID:17185534
- LAP41 (metalloaminopeptidase): acts upstream of or within, ISS PMID:17185534
- PRB1 (Prb1p): acts upstream of or within, ISS PMID:12455710
- REG1 (protein phosphatase regulator): involved in, IBA
